# osteoclast fusion

Organism: Homo sapiens
Source: Gene Ontology annotations
Aspect: biological process
Evidence codes: IBA biological aspect of ancestor; IDA direct assay; IEA electronic annotation; IMP mutant phenotype; ISS sequence or structural similarity

The plasma membrane fusion process that results in fusion of mononuclear osteoclasts to form a multinuclear osteoclast.

Genes annotated directly (4):
- CD81 (CD81 molecule): involved in, ISS; IEA
- DCSTAMP (dendrocyte expressed seven transmembrane protein): involved in, ISS; IEA
- TCTA (T cell leukemia translocation altered): involved in, IDA PMID:19560569; IBA
- SH3PXD2A (SH3 and PX domains 2A): involved in, IMP PMID:22584907

Identifier: GO:0072675
Parent terms: is a syncytium formation by cell-cell fusion; part of multinuclear osteoclast differentiation
